# autoimmune hemolytic anemia

Organism: Rattus norvegicus
Source: Rat Genome Database disease ontology annotations
Evidence codes: ISO sequence orthology; ISS sequence or structural similarity

A hemolytic anemia that is characterized by deficient red blood cells caused by auto-antibodies.

Genes annotated directly (18):
- Acp5 (acid phosphatase 5, tartrate resistant): ISO from ClinVar PMID:21217752
- Aire (autoimmune regulator): ISO from ClinVar PMID:25741868
- Ap3b1 (adaptor related protein complex 3 subunit beta 1): ISO from ClinVar PMID:25741868
- Cd36 (CD36 molecule): ISO from ClinVar PMID:16493488
- Ctla4 (cytotoxic T-lymphocyte-associated protein 4): ISO from ClinVar PMID:25741868 | susceptibility, ISO PMID:12555221
- Diaph1 (diaphanous-related formin 1): ISO from ClinVar
- Dnase1l3 (deoxyribonuclease 1L3): ISO from ClinVar PMID:25741868
- Dock8 (dedicator of cytokinesis 8): ISO from ClinVar PMID:25741868
- Fcgr2a (Fc gamma receptor 2A): ISO PMID:18209093; ISO PMID:9834201
- Gpi (glucose-6-phosphate isomerase): ISO from ClinVar PMID:25741868
- Il10 (interleukin 10): treatment, ISO PMID:12093879
- Lrba (LPS responsive beige-like anchor protein): ISO from ClinVar PMID:16199547
- Nfkb1 (nuclear factor kappa B subunit 1): ISO from ClinVar PMID:25741868
- Nhej1 (nonhomologous end-joining factor 1): ISO from ClinVar PMID:28492532
- Slc14a1 (solute carrier family 14 member 1 (Kidd blood group)): ISO from CTD PMID:6427987
- Slc4a1 (solute carrier family 4 member 1 (Diego blood group)): ISO PMID:8325343
- Tbce (tubulin folding cofactor E): ISO from ClinVar PMID:16199547
- Tslp (thymic stromal lymphopoietin): ISS from MouseDO

Further genes annotated to more specific terms (1):
- Tpp2 (tripeptidyl peptidase 2)

Identifier: DOID:718
Synonyms: acquired autoimmune hemolytic anemia; acquired idiopathic hemolytic anemia; AIHA; autoimmune haemolytic anaemia; autoimmune hemolytic anaemia; cold agglutinin Disease
Parent terms: is a autoimmune disease of blood; is a hemolytic anemia; is a primary immunodeficiency disease
Child terms with annotated genes: Evans' syndrome (1)
